Organism: Mus musculus
Source: miEAA, miRTarBase mature

microRNAs (30):
mmu-miR-10a-5p, mmu-miR-10b-5p, mmu-miR-1195, mmu-miR-1199-5p, mmu-miR-139-5p, mmu-miR-1970, mmu-miR-290a-5p, mmu-miR-292a-5p, mmu-miR-298-5p, mmu-miR-3059-5p, mmu-miR-3082-5p, mmu-miR-3089-5p, mmu-miR-3090-3p, mmu-miR-339-5p, mmu-miR-363-5p, mmu-miR-466d-5p, mmu-miR-466i-5p, mmu-miR-466k, mmu-miR-466l-5p, mmu-miR-466n-5p, mmu-miR-5135, mmu-miR-592-5p, mmu-miR-599, mmu-miR-665-3p, mmu-miR-669n,
mmu-miR-706, mmu-miR-709, mmu-miR-759, mmu-miR-804, mmu-miR-876-5p

microRNA set: Man2a2
